# lung proximal/distal axis specification

Organism: Mus musculus
Source: Gene Ontology annotations
Aspect: biological process
Evidence codes: IDA direct assay

The establishment, maintenance and elaboration of the proximal/distal axis of the lung. The proximal/distal axis of the lung is defined by a line that runs from the trachea to the alveoli.

Genes annotated directly (1):
- Fgf10 (fibroblast growth factor 10): acts upstream of or within, IDA PMID:15531758

Identifier: GO:0061115
Parent terms: is a proximal/distal axis specification; is a lung pattern specification process
